fatty acyl-[ACP] hydrolase activity
Sus scrofa, Gene Ontology annotations

Catalysis of the reaction: a fatty acyl-[ACP] + H2O = a fatty acid + H+ + holo-[acyl-carrier protein].

Identifier: GO:0016297
Synonyms: acyl-[acyl-carrier protein] hydrolase activity; acyl-[acyl-carrier-protein] hydrolase activity; acyl-ACP hydrolase activity; acyl-ACP thioesterase activity
Parent terms: is a thiolester hydrolase activity
Aspect: molecular function
Evidence codes: IEA electronic annotation

Genes annotated directly (2):
- FASN (fatty acid synthase): enables, IEA
- OLAH (oleoyl-ACP hydrolase): enables, IEA
